Relations of Homo sapiens SERINC5 in MSigDB transcription factor motif sets, through Pathway Commons

SERINC5 has its expression controlled by FOXJ2; FOXO4.